nuclear pre-replicative complex
Homo sapiens, Gene Ontology annotations

A protein-DNA complex assembled at eukaryotic DNA replication origins during late mitosis and G1, allowing the origin to become competent, or 'licensed', for replication. The complex normally includes the origin recognition complex (ORC), Cdc6, Cdt1 and the MiniChromosome Maintenance (Mcm2-7) proteins.

Identifier: GO:0005656
Synonyms: eukaryotic pre-replicative complex
Parent terms: is a pre-replicative complex; is a nuclear protein-containing complex; part of nucleoplasm
Aspect: cellular component
Evidence codes: IBA biological aspect of ancestor

Genes annotated directly (2):
- ORC3 (origin recognition complex subunit 3): part of, IBA
- WDR18 (WD repeat domain 18): part of, IBA
